Transcription factor: ZNF814 (zinc finger protein 814)
Species: Homo sapiens
Database: ChEA3 tissue library, circulatory
Content: genes co-expressed with the factor in samples of this tissue

Co-expressed genes (300):
C4BPB, OLA1P3, FAM47E, CTD-2554C21.2, RP11-9J18.1, CCDC125, IGFL4, ZNF154, UNC80, ZNF445, AC008072.1, ADH4, CCDC30, DYNAP, DPY19L2P2, AKR1B15, CAPS2, STK33, CYB5R5, RP11-308D16.2, HLA-L, RP11-453N18.1, ZNF670-ZNF695, FGF13, ZNF587B,
DELEC1, AC024560.3, GALR1, TIGD1, ERVW-1, GOLGA2P5, ZNF529, AL023806.1, CDKL5, TTC34, ZNF562, CFL1P1, B4GALNT2, CTD-2311M21.2, NPIPB4, SHPRH, GADL1, GTF2IP7, CCDC83, SERPINA10, SPDYE16, KIAA2012, AGO3, VNN3P, SPDYE5,
RP5-1063M23.3, RP11-484L7.2, APOL4, ANKLE1, TMC2, BMS1P1, MTO1, ACSM2A, RASEF, AP3B2, CYB5R4, ABHD12B, ZNF347, TAS2R64P, NXNL2, CARINH, LHFPL5, SPATA6L, SULT1C5P, RP11-646I6.3, CHP2, PPP5D1P, LINC02898, RP11-455G16.1, KLRD1,
ZNF37A, MAGI2, ACOT11, PCDHA4, ZNF774, ACSBG1, EPPIN, ZNF431, TLL2, MUC20, EFCAB5, PCNX4, RP11-203I2.2, SMG1, GLB1L3, MTRFR, LRRTM2, STARD9, AC073333.1, ADCY2, KANSL1L, LRCH3, AACSP1, NPAP1, ZNF546,
C2CD3, INSYN2A, RP11-124L9.2, PDE6A, GPR155, EFCAB13, ARHGAP5, TPH2, C8orf34, KCNB1, SLC6A20, SMG1P3, OR11A1, ANKRD20A19P, INTS6, RGMA, ADGB, MYSM1, ZNF141, KMT2C, B3GALT5, CECR7, ZNF44, LASP1NB, SLC27A5,
HELB, TAS2R30, TSEN2, VPS26BP1, RP3-449O17.1, ZNF283, WTIP, PFN1P2, UTS2B, ACSM6, RP11-33B1.1, ATP10B, TEX9, CCDC148, AC109486.1, PPP2R2B, UBN2, NPIPB9, RDH16, TRAPPC3L, KIAA0825, ZC3H11D, RP11-226E21.4, FAM135B, DDHD1,
ASB4, GOLGA2P11, OPHN1, NPIPB5, POU5F2, MYORG, RP11-153M7.3, ZNF506, ZNF791, CPN2, CFLAR, ASPA, ZNF440, CCDC200, POLR1HASP, RAB21, DGKH, MPV17L, LPP, ZNF667, C6orf163, C2orf81, SNX29P2, POLR2J3, KLF8,
TMEM229B, HMBOX1, ZNF587, AL136097.1, SHC4, TMEM236, SPDYE1, WHAMMP3, FAR2P2, ZNF233, HSPE1P13, CLN5, ZNF655, IYD, KCNJ13, FTO, RP11-504P24.3, ZNF439, ZNF708, MKLN1, SCART1, CFAP69, ASH1L, GPATCH2L, ZNF37BP,
ZNF91, EYS, PRSS48, NFX1, NUDT16L2P, SYT15, C12orf76, PARP15, RNF115, SMAD2, USP45, PRDM5, SLC71A3P, BCLAF3, UGT1A1, GRIA1, MBD5, ZNF549, AC092881.1, DNHD1, GARNL3, OPRM1, CCDC171, RP11-183E9.2, ZNF519,
ACSM2B, L2HGDH, C2orf92, PATE4, WFDC1, AC004076.7, ZNF788P, NF1, PTGR2, NIBAN3, HMGB3P9, MPPED2, CTD-2206N4.4, MAK, GABPB2, NUFIP2, CSPG4P12, C4orf36, SCAND2P, RP1-37M3.8, USP49, TUT4, STK3, RGSL1, CLOCK,
RP11-307A17.2, ZNF621, SLC13A4, ZEB2, HAPSTR1, XKR4, ZBTB37, RPAP2, LECT2, EFCAB6, FYB2, REV3L, SZT2, CCDC122, ZNF429, COA1, TMEM116, VPS13D, ALG11, ACADSB, SACK1F, PALM2AKAP2, RP11-157K17.5, RP11-386I23.1, SLC14A2,
KATNAL2, ZDHHC15, UNC13C, NOPCHAP1, MCF2L, ANXA13, PUS7L, INO80D, PGBD2, ARID1B, KCNV1, BRAF, SNX13, HIPK3, HTN1, CD180, DLG2, ABI2, BLOC1S6, ZNF782, N4BP2L2, TAC4, TAS2R18P, MLYCD, AC009060.1
